Organism: Homo sapiens
Source: Harmonizome dataset HMDB Metabolites of Enzymes
Set type: metabolite
Association: protein-metabolite associations by manual literature curation
Measurement: association by literature curation

Genes (34):
APOA1 APOA4 APOA5 APOB APOC3 APOE CD36 CEL CES1 CETP CPT1A CPT1B CPT2 DGAT1 DGAT2 LIPA LIPC LIPE LIPF LIPG LPL MGLL MOGAT1 MOGAT2 MOGAT3
MTTP P4HB PLB1 PNLIP PNLIPRP1 PNLIPRP2 PNPLA3 PNPLA4 SLC27A1

Set: TG(14:0/18:4(6Z,9Z,12Z,15Z)/22:4(7Z,10Z,13Z,16Z))
Link: http://www.hmdb.ca/metabolites/HMDB42802
